ME3 (malic enzyme 3) (part 2 of 4)
Homo sapiens, TFLink, small- and large-scale evidence

Targets, continued:
NUP205, VAV2, ARAP2, IKBKB, MYT1, STIM2, NDUFV1, RSBN1L, CDK4, STK32C, PIK3R2, CTNNAL1, HPF1, EXOC3, STIP1, ENO3, MAP2, ATP2C1, BNIP2, RAB40C, IL1RN, MICALL2, ZNF398, SMAD3, ZFYVE9,
ETNK1, HAUS6, ARL5B, EXOC8, AHR, C19orf38, IPO13, HNRNPUL2-BSCL2, ZNF138, SDF4, EPC1, FANCL, UBE2E1, PRKG2, MRPL13, MARS2, UTS2B, ADM, PLCXD2, CALM1, RFPL2, PCDH19, ATOH8, RNF19A, GDAP1,
DNA2, LLGL1, ATP6V1E1, MNMIP1, FOXA1, EXOG, SRSF5, PPHLN1, ZNF250, KRABD3, HCN3, ST3GAL6, MRAP2, ASAP3, SLC38A12, GPD1L, RPUSD2, ATG4B, C22orf39, NTAQ1, KDM4C, GALNS, TRMT10C, ACSL6, CLDND1,
PHF13, CDC5L, PRR15, RTTN, UBQLN1, ZNF875, BCO1, RECQL4, ZNF480, PTPMT1, CTSD, ZNF501, UTRN, PBX2, SLC39A9, SLITRK5, AHCTF1, ZFY, STK25, GINS3, ZNF772, RNF43, KCND2, NECAP1, CDK17,
TRIM2, HOXD1, SHH, TMEM123, C2orf76, BIRC7, HACD2, RAF1, BPHL, REEP4, TECR, CSNK2A2, TTC9, MFGE8, BNC2, NEK8, NDUFC2, MED9, ARHGAP40, BANP, CEP170, SEPHS1, CIPC, TCTN3, CRYAB,
HSD17B14, RNF150, BORCS7, ZNF528, VMA21, CCKBR, TGFB1, PRKCH, CNPY2, ZNF843, HCCS, CHERP, SMIM13, STAG2, SDF2L1, HSPA8, METTL27, NXN, IVD, NFKBIA, FBXO34, MVK, GXYLT2, GUCY1A2, HERC3,
NFIB, URGCP, SLC5A8, COPRS, BUB3, TFEB, STARD9, NFAT5, ATF7IP, HLA-DMB, RAD1, ACBD4, DTYMK, MAP7D3, GPR180, MINDY3, GBP1, SDHA, NEUROD6, DOCK7, TIA1, ZNHIT3, MTREX, DRG2, HDGF,
RAB19, PRP4K, RNF181, HINFP, NSUN6, PTPRG, CCSAP, PHYHIP, RIPK4, ZDHHC21, RBM12B, RGP1, ERAP1, NTMT1, TPI1, NT5DC1, STEAP3, NOG, ACBD5, WDSUB1, MAP2K1, CFAP221, SH2B1, GPR19, PTPN12,
DCUN1D1, SYNGR4, H2BC18, RALGDS, BCKDK, CYP26A1, BIN1, PRSS1, CLDN11, ADAMTS3, SNX25, SCG2, TNFRSF1B, TNNC1, ACAD9, TRA2B, C1orf50, PRKG1, KIF6, TSN, MXRA7, RBMS1, ADAM17, CTBP2, KLHDC3,
FADS6, CAGE1, DEPDC4, ACO2, KAT7, GLRA3, AP2B1, MAP3K12, ORC3, DOCK1, USP11, IRAK1, PIGL, MRPL20, UNC45A, ANO1, HECTD2, TRAIP, ATP5PD, APOF, WDR53, TPGS2, YWHAG, TIMM29, DYNLT3,
MAP9, SRP72, DLD, FMNL1, NDUFB9, EEIG1, SANBR, ACADSB, COMMD4, TMEM143, FCHSD1, CRLF3, EIF1AD, PRSS22, ATP6V0D1, FST, BZW1, EEF2, ISG20L2, NUDT16L1, NACA, COX19, H3C1, TSPAN13, ZNF2,
FZR1, TMEM242, TMEM8B, GALNT18, EPN2, CHRD, MRPS11, INO80D, ABITRAM, KIFBP, SELENON, LRRC74B, GPC2, CFAP61, DDX1, BMP8B, HDAC10, PREPL, TSFM, YWHAH, CRYZL1, POC1A, NBEAL1, LGI2, MGST2,
COL4A2, EIF4E2, STON2, LAMTOR5, CCNB1, ADGRG6, ANKRD42, ARHGEF4, COX10, RAD54B, CKLF-CMTM1, ZNF770, UBA3, TMC1, MINK1, MCFD2, SOWAHB, LRRC75A, PRORP, SRBD1, YJU2B, MAP6D1, AZIN2, TRIML1, FAM151B,
PPP2CA, THOC6, RASSF8, MBD3, UBALD2, BATF3, FXYD6, ADCK5, GABRG3, GTF2IRD2B, TAFA4, SEC24D, TAP1, CDC123, ZNF384, SCN3B, TMC6, HACL2, ANOS1, RPS3A, CRIPT, RGS20, GDI1, PSMC4, KDR,
EPN1, C19orf44, LHFPL2, SMC5, EXOSC2, C2, TBR1, ZNF681, PAGR1, RIBC1, ALDH9A1, DDX18, ZNF227, CASP2, SLC45A4, MAT2A, BRD7, LIAT1, CDC42EP4, NONO, PFDN2, ISCA2, ETV6, CCDC146, RAB3B,
CHMP5, LZTFL1, KLF15, NFKBIL1, TMEM11, SSB, AMDHD1, EIF4EBP3, PROSER3, THOP1, G3BP1, HHAT, MUL1, KLHL42, ARMCX4, FTCDNL1, XPR1, TMEM184C, UQCC2, IPMK, TMEM41A, ILK, TC2N, KIAA0753, SLC25A46,
SLC25A13, C8orf48, INO80B-WBP1, HAVCR2, BCL2, NRG4, CTC1, HEXIM2, CNR1, FBXO7, SLC4A9, COQ4, PPFIA4, USP35, OXA1L, ADSS2, CCDC34, RTKN2, RNGTT, MEIS1, MCRIP2, DNAJC27, UFC1, SMIM15, FOXD3,
TNFAIP1, MMP24OS, GGA3, POLI, CLMP, BRK1, LIN7C, FCHO2, MTM1, KRABD2, PHOSPHO2, SH3BP1, KCTD1, SETDB1, FBXO16, RNF145, HS1BP3, ACTR6, PITPNC1, APLP2, CYTH3, CDH7, SLC60A2, NOD2, PTCH1,
GLRX3, ALDOA, EOGT, ZNF232, SLC30A7, AHNAK, FCGR2A, C3orf18, SH3BP2, PIK3C2B, PNP, SECTM1, SLC66A1, GPD2, KLHL10, PRKAR2B, OTUD7B, RBAK, CENPM, ZNF839, ATPAF2, PAN3, XPNPEP3, PDE3A, CCDC93,
TMEM212, ACIN1, AEBP2, PPP6R3, ASXL2, EMC8, PLSCR1, NOTCH1, MTHFD2L, TRIM3, ZCRB1, GNMT, SLC12A8, FUS, SPAG1, MMP11, LARP4B, RER1, ABHD2, VASH1, ITGB6, LBHD1, CIT, CFAP418, MROH1,
RELCH, DERL3, CHD3, ST8SIA4, GPR3, ARHGAP32, PET117, ZNF780B, C1QTNF9, ATXN1L, CASP3, PSD4, AARS1, NR3C2, MPLKIP, FEM1A, RBM41, NPLOC4, CD2AP, GRIK1, FAAP20, TCP11L2, RPL32, GNG4, EEF1B2,
ALG2, NSL1, ASB8, EYA2, SPG11, CNTN4, ZNF800, HECW2, BRIP1, NAT10, MCPH1, CEP20, CCNB1IP1, ADAM23, ABCA5, ARIH1, GIT2, DNMT1, RSRC2, MAD2L1BP, SPATA9, PHACTR4, MBNL1, ANKIB1, EXOSC9,
MYL11, INPP5K, CDC50A, ZC3HAV1L, ITGB1BP1, DNAH2, C2orf72, ATF7, AMER3, POC5, INTS12, SLC25A14, CCDC124, ERMAP, KCNE4, TSLIG2, ZNF641, PCNP, MRPL4, CBL, RNF10, MR1, ERMP1, CAPZB, ARMH4,
ZNF540, HSPA4L, ACSL4, TMSB10, DCAF16, TSSK3, NAA35, TES, PERP, EXOSC4, MTCP1, ZNF383, INTS3, SKIL, EIF4EBP2, GPRIN1, TRAM2, PRSS23, ADCY3, STARD7, MAGEA3, CFAP410, RTBDN, YOD1, PAPLN,
C1orf210, PYGL, TMEM145, GRB7, PIP5K1C, ABHD14B, GNAQ, RIMS3, EXOSC1, SPATA4, BLMH, ZBED1, RNF13, ICA1, PSMB7, PDLIM5, CERT1, ZBED8L, CDC14B, PTEN, ADAM19, MAMDC4, TIPARP, CLGN, NASP,
SNAPIN, CCDC102B, SETD2, RHBG, RFXAP, IQCC, ZFAND6, PDE1B, NPL, LYRM4, HEATR3, KLHL28, DIABLO, CHRM5, RAB6A, ZNF397, CBX2, PDHX, PRR18, SLC7A8, SYTL5, HIVEP1, LRRC28, ARL4D, CCDC74A,
SOCS2, TMEM179, SLC9C2, CEP68, ATP11A, REEP1, NQO2, NELL2, LSM3, BMI1, UQCC6, ANLN, UGP2, EEF1E1-BLOC1S5, MSANTD4, EPHA1, LAMP2, DCP1A, GRWD1, KCNT1, CDC37, CBFB, TESMIN, PCOLCE2, IRAK2,
ZNF485, PTP4A1, MARK4, ATP6V0E2, POU6F2, ANKRD29, STK17A, WNT5A, SOX12, NKX2-8, MAFK, FMN2, SNAP23, PLEKHJ1, DNALI1, MACO1, CELF5, NISCH, ACACB, FDXR, SLC6A8, SACK1G, AP1S2, H2AJ, MCUB,
C2orf81, DPYSL5, TROAP, IL20, MCOLN3, FAM162A, EID2, ARHGDIA, SGPP1, ATG13, HS6ST1, KARS1, ATP6V1B2, SERF2, FRAT2, DERL1, YAP1, ZNF670-ZNF695, WDR25, KRT15, SKA3, MON1B, RPL39, NAPRT, CPLANE1,
MBTD1, OCC1, DNAJC21, SHISAL2B, TOM1L1, PARP1, EHD3, VMAC, GDF15, IL17RD, MARCKSL1, ARHGAP26, UXS1, PCDHA4, SNW1, LZTS3, IGSF3, GPBP1L1, RBM47, TNRC6B, HYCC1, SGCE, MAPK12, ZNF684, ZC3H12C,
SERPINI1, CARINH, BTBD7, WAS, ASB7, DEF6, SSRP1, NUDT15, DPF3, GSTZ1, MMP17, TOMM7, ATIC, MLF1, ESRRB, ARHGEF3, ENTPD6, ISOC1, TCF7, PPP1R13L, H1-10, CSTF1, ZSWIM8, COG2, RGMA,
POLR2M, CHEK1, BBS1, LTBP1, ATPSCKMT, NUDT14, PRKDC, OR13J1, SCLT1, RSL24D1, SPPL2B, NDUFA12, ZNF782, POLR2J, WDR38, CYB561D2, NPAS3, MNT, AKTIP, CHPT1, ZNF316, HMGN4, CNKSR3, MYCBP, TPBG,
PPM1A, EVA1B, PIKFYVE, SLC45A3, OGFR, GEMIN5, MCOLN1, VEZT, MTRF1L, ZNF446, DDX6, ARHGEF12, CDON, ZNF493, ERV3-1, PDZD4, RPAP1, IFT122, NDUFAB1, PLD3, MSRB1, SHPRH, EIF3J, ATP13A4, CDS2,
TNFRSF1A, PROCR, SPTBN1, GRSF1, EBF1, SPIRE1, DNAJB11, CCDC42, CDNF, ZSWIM4, MMAB, PBX4, CBLL1, SLC12A1, NHSL1, QDPR, TGIF2, KCNC3, ZNF394, MED1, AP1M1, FSHB, PPT1, NDUFS6, SFTPC,
TBC1D8B, HSBP1, ATXN7, H2BC13, USP5, GALK2, TDRKH, LMBR1, RHBDF1, CHD2, HLA-DOB, C1RL, NUDT10, ZMYM1, IQSEC2, SLIT1, OGN, C3, CRISPLD1, CBLB, RPGR, SLC2A2, ZNF638, SOX8, GORASP1,
ZBTB11, SNAPC2, G6PC3, FGL2, EIF4E1B, CLNS1A, TMEM131, COL12A1, ANKRD33B, ATG5, PABIR1, TM4SF1, D2HGDH, GADD45B, PNMA3, POLR2H, TRIP12, IGHMBP2, VPS51, TMEM164, YIPF4, ZNF70, ACTN1, DNAJB6, ANKHD1-EIF4EBP3,
CAT, SRC, DORIP1, BLOC1S5-TXNDC5, SQSTM1, FAM193A, LIPT2, PRKCQ, C12orf76, INTS10, ALKBH4, PRKACA, FREM3, KIAA0319, SETD1B, AFF4, PCBD1, LSM7, ST20, POT1, ZNF415, RPS5, CLSPN, ANKRD46, NACC1,
C14orf119, STX3, MED13L, DAP, ITPR3, AURKAIP1, NEUROG2, AGBL3, LEPROT, MDK, SHROOM3, TCEA2, EYA3, CHUK, RRM2, NCSTN, NCR3LG1, HPRT1, KIZ, TSR2, CLEC2B, CDH24, NPW, TOGARAM1, MBOAT7,
MAN1A2, SAP30, AKT2, ACTB, ARMCX6, RPLP2, RBM12, BID, KLHL20, BTBD3, MICALL1, CHAF1A, MMD, YAE1, DUSP6, NDUFB6, NUDT9, GPC3, ZNF282, SFSWAP, CDADC1, SMARCAL1, STX1B, TMEM63A, ACTN4,
ICE2, GBP2, KPNA1, TP53TG5, SPC24, TNS3, RNPEPL1, HNRNPK, DCLRE1B, ZNF491, TRIM34, USP49, NKAIN2, TGFA, CIB1, GPAT4, BCAS1, ST3GAL3, DNPEP, MAGEA10, SMYD5, TBC1D17, ELMO2, BCL2L13, CCNJ,
ITPRIP, APPL2, ACER3, COL9A2, LRTOMT, TNK2, HMMR, BRCA2, LRRC1, GRAMD2B, SIX4, C2orf15, AGFG1, ZNF566, ZNF329, DDA1, ATG16L2, KLHL26, PRDM2, TMEM178B, ZFYVE1, MIGA2, ECHS1, EIF3E, IST1,
NOL4L, HTR5A, ZP3, QPCTL, PLXNA3, TMEM9B, TOX2, CFAP20DC, VCPKMT, EMC10, CIAO1, CCNB2, SNX11, P3H3, DHX57, DVL2, HS2ST1, PSMC1, HIF1AN, TG, ADGRG1, ZMYND10, AMPD3, KPNA2, C2CD2L,
DCUN1D2, ARFIP2, LEMD3, ZDHHC14, PABIR2, CHRNA4, SERPINB6, TULP3, AUNIP, TMEM86A, HIPK3, AIG1, L3MBTL4, ATP2B1, SZRD1, SAP18, LARP1B, MRPS9, PRR11, GLYR1, CTBS, SHTN1, ZHX1, MSX2, EPHB4,
PERM1, RIIAD1, S100PBP, LRP6, MCMBP, RNF14, CROCC, COL13A1, GUK1, ERGIC3, ZFP30, STARD6, PSMD14, PTCD1, PARP2, RAB17, PLPP3, RPP14, CTTN, PAAT, VAT1L, ZNF44, TSPAN9, VEGFC, STAT1,
ZNHIT1, PDIA5, BOD1, PEPD, GCHFR, PARP9, MARCHF11, GGT1, PCGF3, CREB3L4, LRRC7, NEMF, IDE, PIK3CB, PHF7, FPGS, LMNTD2, ZNF814, CFAP91, CFAP276, LRRC24, SLC4A3, PSD, ARFIP1, PITPNM1,
SLC35A3, FTL, TDH, PTK6, C1orf122, MYCL, KLHL38, ZNF444, RPL41, NTRK1, JHY, SERINC2, EFR3A, CCSER1, GNPAT, CFAP58, KLHL5, STARD3, ETS1, TOLLIP, CHD1L, P3H4, TRAK2, CRYGS, MIS12,
SPINK5, RPS4Y1, SLC26A11, APOL6, POLR3B, SLC17A6, ZFAT, COQ2, AIP, PPP3R1, PHAF1, NKAP, CYBC1, SLC25A33, SYNJ1, ZNF407, SNX24, SLC9A5, LYSMD2, SPRYD7, TGFBI, LYN, KIAA2013, CDK11A, PRICKLE1,
TTYH1, SRSF10, STC2, RILP, KLHL35, ADRA2A, NT5C3B, GNA14, SLC35B1, PPARGC1B, ARID3A, METRN, ALAS1, SQLE, ABHD8, RBM7, ARHGEF5, PKHD1, CYTH1, E2F7, DELE1, CUL4B, SOBP, TM2D2, CYREN,
DALRD3, ALG9, TMEM254, NDE1, HSPA4, PODXL, HMX1, C2CD4D, FAM131A, NAA40, GOLGA4, MZT2A, ZNF521, LINC03042, ZNF26, ZNF470, ZNF511-PRAP1, KATNBL1, BNIP1, COX4I1, VPS33B, KDSR, OSBPL2, SQOR, EFCAB11,
PRPF3, ZNF354C, DNASE1, MYNN, ACOX3, RNF123, STRAP, CFAP184, KIFAP3, TCEAL8, POLB, EVI5, ZNF142, TMEM163, GUSB, STXBP6, SOCS3, S100A11, CHKB, TCEANC2, HEXIM1, TRMT44, RETREG2, SHMT2, TIPIN,
TPST1, DIP2A, PTPN1, CXXC5, LSM4, SERTAD1, STIMATE, SC5D, BCAR1, HIF1A, YTHDC1, RORC, PLCL1, BAG5, TMUB1, PHF14, ZNRD2, POM121, MYD88, SNRK, RRS1, ITGB5, CFAP45, CKAP4, FAR2,
PPIP5K2, TEX22, SCPEP1, ATP5MF-PTCD1, DLG3, TOMM20, WSCD1, CCNI, EHF, TIMM10B, PDE1A, NUDT16, GJC1, CNIH3, SYNE2, ZNF141, ARHGEF19, TTF2, KAZALD1, INTS2, LYSMD4, MGLL, USP37, EIF3I, CLEC3A,
HMGXB3, ARHGAP22, KLHL2, ATP6V1C1, NFIL3, SLC5A6, BBS4, ARHGAP33, CD58, LRRC20, APOLD1, FAM177A1, ANKRD31, GALE, NGLY1, DDIT3, TSC22D3, TXNRD3, EIF4A2, IMMP2L, PELO, CYB561A3, C10orf71, PELP1, DAB2IP,
MDM4, ANKRD11, NELFCD, SCNN1G, WDR44, KCNH5, ANAPC2, FAM8A1, AP2M1, SORBS1, SOAT1, MFAP3L, ZXDB, SLC15A2, ZNF878, OAZ3, TGFBR3, PEBP4, WFS1, RNF19B, SOX13, HLTF, TPM3, MYL6B, ANXA2,
MORF4L1, STKLD1, TRDMT1, MYCBP2, GPRC5B, CHMP4A, ITGA9, SNX7, FAM78A, ARPIN-AP3S2, KDM5C, EN2, ANKRD50, MYBL1, CCDC57, ZNF574, ZNF367, ZNF423, SLC25A53, C1QL4, MT-ND6, JMJD6, TIMM23B, GARIN5A, FARP2,
MYC, SCAND1, PEX19, ZNF763, WDR18, MAFA, FOXB2, LNP1, PHC2, CDIPT, C2CD4C, UBE2C, KLRC4-KLRK1, MAST3, POU2F1, CCDC142, SLC35B3, RSRC1, TFAP2C, NDRG2, IRX2, ZC2HC1C, PBRM1, NCOA7, ZIC2,
SMIM29, PITPNM3, ZBED6, MTA1, TMCO1, TJP3, SERINC5, DISC1, MAP3K1, XPNPEP1, LYPD3, IFT140, ATE1, KNSTRN, OTUD3, AGR2, QSOX2, KIFC2, NANS, TMEM9, ZNF786, MAPK1, TMEM38B, LGR5, DNAAF11,
HFE, LRRC4C, PLAG1, ST3GAL1, ZMAT3, EMP1, BEND4, TSPAN6, SART3, ZNF672, PITRM1, WNT6, MSI1, ZBTB14, LATS1, DMPK, IRF8, IFT74, PFKFB1, SSH1, SLC35D4, SIRT1, TNFSF9, BIRC3, ZDHHC3,
SLC22A11, MYO1E, DEFB132, ZNF429, AGO4, FYRD1, ETF1, KRT18, GSDMD, MELK, TMEM115, EDC3, UBR1, INPP5F, MAP2K7, CNOT3, TLCD1, RPL36AL, SULT4A1, CENPE, IFI27L1, TNFSF15, SOD3, DUSP14, CSMD1,
PIK3R1, WDR12, MTUS1, DKK2, NRG3, DYRK4, GHR, CDCA7L, COPS3, DRD1, PDE5A, NLGN4Y, RTN4R, ETNPPL, KIAA1328, PEG10, F2R, FKTN, SLC1A1, NFATC2, HIP1, PDPK1, FHL2, USP13, CBY1,
NOC4L, ULK3, TSPAN18, NPHS1, F11R, PPP2R1B, INHBB, RHNO1, CASQ1, SPTSSB, COG4, PGAP1, ZNF546, IKZF1, PLEKHA8, TRAPPC11, DNLZ, PACSIN1, RASL11B, CSKMT, RPTOR, RNF24, EGLN3, AGA, COA3,
RERE, MEMO1, PCBP1, ZNF771, UEVLD, GGA1, SCAND3, NUP160, TCEAL9, TMEM243, ARIH2, MTIF3, PLCG1, CDAN1, CDPF1, BANK1, FAM229B, CPVL, RGS7BP, CFAP77, TTR, C3orf62, MAP4K5, MMS19, CCDC78,
MED6, CLCN2, LMO4, CCDC59, ECSIT, ZNF277, CDK5R1, ARHGEF25, TUFT1, CLUL1, XBP1, GMNN, INTS9, NEIL2, HIPK2, ZNF569, ZNF799, MOB3C, LINS1, CCDC120, CYP4F11, FAM53A, AREG, SDCCAG8, ZSCAN10,
ORC4, PIH1D1, MAML3, ASTN1, ZXDC, PCOLCE, TRPM7, MRTFB, DTX3L, FAM76B, C11orf91, MITF, ITGA2B, CMC1, GGNBP2, FBXL16, EMC2, PRPF31, PGM1, LDAH, SCD5, PIP4K2B, IL13RA1, HTATSF1, WDR89,
SYT12, APLN, CCDC3, MBIP, APTX, LUC7L3, RNF26, OS9, APC2, MTHFSD, DRC9, TSACC, STARD13, ESRP1, SHQ1, ZNF862, DMD, BBS9, ROS1, ZNF506, UBE3A, CREB1, FAM111B, NSA2, STX5,
SCARB2, USP53, LRIG2, HMOX2, PI4KA, ATP8A1, BCL11A, SMC4, KATNAL1, HMGCLL1, KLHDC2, C3orf80, RORA, BBS7, VLDLR, ICA1L, SMAD1, PPAN, ADPGK, GPX8, HOXB6, PPP1R3D, CCDC85A, C7orf57, FAM3A,
ZC3H14, ZNF850, MIER2, ATG9A, CEMIP2, DENND2C, MT1F, KANSL2, REST, SIK2, ARNT2, IFNGR1, GPC6, MEIG1, AMOT, NOL4, GPR176, IRGQ, PRKAB1, AMOTL2, BLOC1S2, B4GALT1, NAE1, PMS1, TRANK1,
POLE4, NALF2, INTS6L, EXOSC10, NCAPG, FKBP14, ANKRD36C, ITFG2, CALCOCO1, TAF9B, ADAM11, SCO1, HDGFL3, TEX2, SLC27A4, CARHSP1, OLFML2B, NDUFAF3, B3GNT5, SLC17A7, PDCD6, CACNA1E, FAH, MICU2, ZNF587B,
PMS2, ALCAM, HNRNPA3, R3HCC1, FAIM, SH2D4A, TMEM87B, RUFY3, PEX26, LYRM1, ISM2, TSC22D2, CORO7, CSTF3, HOXC8, BUB1B, SLC52A3, REXO2, NBR1, SSH2, MAGED2, ABL1, RPL37, LAMTOR4, EXOC3L4,
RIC1, CTXN1, CHCHD4, BBS2, ZNF471, ZZZ3, UPF1, PALS1, ANKRD18A, SLC25A20, THAP5, TBL1Y, SCD, ZBED8, CYB5R5, DPYSL4, SPRING, YPEL1, SYCE3, EOLA2, POFUT3, BCKDHA, GFER, PLEKHO1, PAXIP1,
CCDC149, HIGD1A, RASGRP3, CYRIA, LSM12, REG4, SBF2, SIKE1, STPG1, RPUSD3, CHRM3, C9orf40, RPAP3, DNAJC17, LNPK, KMT5B, COG8, TBCA, ZNF93, SLC39A7, DCUN1D3, PCDH15, TRABD, LSS, LPIN1,
BCAR3, NAGA, CRIPAK, PBK, MRPL18, CTDSPL, PCSK1N, ITM2C, NEK11, MAST4, PER1, RPIA, GINS4, THOC2, RPL28, DENR, CUX1, SYTL2, PDCL, FAM120C, GNG13, POM121C, IFT57, SOCS5, GLIPR2,
MLST8, CARNS1, PLK4, ZNF620, DNPH1, DYRK3, POMGNT2, GOLT1B, INTS6, SYNGAP1, TECPR1, UBAP2, NT5C, NSDHL, SSR4, EPHX2, METTL22, MECP2, DYNLRB2, WDR20, FOXA2, SEC11C, ZNF426, CEP63, ERCC6L,
PDZRN3, SS18L2, MAOA, TYW3, ERP44, RPN2, MYL5, COPE, UBR7, MRPS34, DMRT2, APBB3, XPOT, TRBV6-8, GMPS, MKRN2OS, MAPK13, GCC2, ATP6V0C, RO60, GTPBP2, DAB1, ATP2C2, TUBD1, PURB,
DEK, CHEK2, LHX2, DOP1B, SUCLG1, FIRRM, LRRC37A3, PARP12, TASOR2, PRPF40A, CAMSAP3, NDP, NPC2, TRIM39, RAB3GAP2, MYL3, RAB12, FAM217B, NR6A1, CUL9, TGDS, MXD4, ILKAP, ROPN1L, JUNB,
CFAP92, GRK2, GATA2, PPP1R15B, FRMD8, UBLCP1, OGDH, GNG12, XRCC4, DEAF1, COPG1, STUB1, TRIP11, CPT2, PPIE, ZNF320, NDUFAF6, PRNT, CAV2, CA12, KCNAB2, ZFP91-CNTF, HOXB9, ACAA1, RAB6B,
USP47, RAB3A, PHF2, CCBE1, CSE1L, EPHX1, BTF3, CAPN8, RNF213, HEY1, SSBP2, NCBP2, RBM11, BATF, DENND11, FAM13C, NFE2L1, KIF22, NUP93, SEPHS2, LIFR, CXXC4, MRPL44, ADIPOQ, VPS13C,
CEP89, ZBTB2, ANTKMT, CLN8, PYGO2, NSUN4, RPS15A, PURA, DNASE2, NAP1L3, RABL2A, SOCS7, RABL3, SCML1, PPM1B, NUMA1, TARDBP, VAMP3, SNRPD1, MACROD1, EGR4, PHPT1, BTBD1, EMSY, ZNF17,
FAM13A, ATP5MK, SURF6, SELENOW, UBR3, PMPCA, MTMR1, PSME2, RNF103, CHMP3, RABEP2, PCBP2, SLC25A51, PTRH1, NME2, EME2, LYSMD1, LRPAP1, LIPA, F11, MALT1, TAP2, ADAR, GRID1, ZFP82,
GREB1L, MPC2, NOS3, RC3H1, GRB14, MAMDC2, DGUOK, PPIL3, DHRSX, RWDD3, PRPF6, H2AZ2, ZNF451, PKIA, KDM6B, FBXL19, OTUD4, SLC35E1, CCDC50, STX1A, E2F1, HEBP2, CNTFR, SNX27, RIMS4,
MTCL1, MIER3, GLB1L2, SLC22A17, SHLD2, RPAP2, UGGT1, RAPGEF5, MEAK7, DTX3, SPRYD4, DHFR, NDUFA6, MYO5A, COPS7A, POLR3G, KLHL36, TCAF1, ULK2, SMO, GLTP, SIAE, PGP, MAP1B, PSMD9,
LDB1, CCDC15, MRFAP1, ZBTB38, LIMA1, FH, MCU, GTPBP6, SEC63, DPH6, KHNYN, PRR36, RPL18, DVL3, HUNK, NDUFS3, PGBD2, MRE11, GNA13, CCDC77, CCDC136, APC, FGGY, STRADA, STRIP2,
ST7, DTWD1, PLEKHA2, ESAM, TBC1D12, POLE2, SNX5, CENPQ, RPS6KB2, ZEB1, ODAM, ANKAR, SSTR5, RWDD4, MAJIN, PAIP1, TEDC1, SLC43A2, LPO, ARHGAP24, TSC22D4, RSPH3, DNAJC19, PXN, ZNF615,
PAQR4, WBP2, DENND5A, TIMM17B, GPCPD1, EXOC6, HEPN1, TRIM65, MCF2L, ZCCHC7, NR2F1, ODAD2, C8orf58, OR1J4, CALR3, PHF1, DYNC2LI1, ERMARD, NFX1, ADCY1, AKR1C4, STMP1, CLNK, ZNF618, SHARPIN,
DHRS11, PLCH2, CDH26, EMILIN2, HLF, KCNAB1, GFRA1, MYBPC2, CA1, ARMH3, DNAJC5, DAAM2, CHST8, TNFAIP3, AP5B1, PCDHA3, C1QL3, FASN, ZNF596, AKIRIN2, PRUNE1, NPHP1, F7, TM2D1, NEBL,
IFT25, EIF3K, PIK3R4, HP1BP3, GCNT1, RBM22, PLXNC1, ZMYM6, GLMN, LSM2, MSX1, PPP1CB, MGST3, DMRT1, OXR1, FJX1, CDC7, SPAG16, PDIK1L, FSTL4, CSTB, TAF15, ZNF682, MPC1, SEPTIN3,
PRR29, C5, POGLUT1, MTHFS, ZNF24, TMEM109, ZNF552, SIX2, HSD17B12, JMJD4, XIAP, CTTNBP2NL, RANBP3, RAB14, ETFA, RAD21L1, CMTM7, TMEM203, TNFSF18, SLC2A13, UBE2J2, HOXC13, SRGAP2C, ERCC6L2, RTCB,
KCND3, TERF2, SKIC8, ITSN2, WDFY1, SVIL, TMPRSS2, CRIP2, BRSK1, FGFR4, SMARCE1, DSE, CASD1, ZBTB6, FAHD2A, SIK3, COG5, RIGI, RRBP1, C1R, PSME1, CLBA1, CYSTM1, CTR9, MT2A,
NLE1, SAT1, RAB11FIP4, UPK3A, QARS1, NPC1, BCAS2, TAB3, FANCM, TAF2, SEC31A, MAP3K11, BTG3, APOL3, NTSR1, LRCH1, SND1, SOS2, LFNG, SLC35H1, CCDC47, NIBAN3, DGLUCY, NCLN, PCID2,
IFFO2, IFT56, TMEM248, PLAC9, PCYT2, INPP4A, CTNNBIP1, C11orf98, MBTPS1, RPL27, CDKN2AIP, ZBTB3, R3HDM1, IZUMO4, MUTYH, NAT14, ZNF283, ERVMER34-1, RHOU, LRRC14B, TRIM41, CCNY, ESRP2, PIAS1, JSRP1,
PSMA6, MRPL10, PARD3B, FNIP1, NCOA2, PEAK1, STEEP1, PPP1R12A, ZNF844, PPP2R5D, SLC25A42, TRABD2A, TRMT2B, DCUN1D4, PDIA6, TATDN3, PIK3IP1, TAF4B, SNX29, ANTXR1, SFR1, MTFR1, PPFIA3, CLDN10, TBX3,
ORC5, HERPUD1, COX16, SLC35F3, ZNF189, GJB2, SHROOM1, IRS2, NUDCD3, FAM43A, ZNF517, NUDT3, SPAG4, OXSR1, NFE2L3, DAB2, RAD51, PIGC, MOCS1, METTL2B, CASP4, DNAAF5, COPZ1, ABCB9, ACTMAP,
ZNF23, XRRA1, REV3L, MATCAP2, CNOT10, RPS9, CTDNEP1, ZNF483, MB, ZNF784, CEP152, GRTP1, MYH9, ACVR1B, NANOS1, PRR14L, CEP164, DDB2, PTGER4, KLF16, EDEM3, UBE2V1, P4HA1, EPHA4, MLH1,
ZNF487, ARF3, CCDC97, SUPT7L, SNTA1, PCBD2, NDST3, UFSP1, KCNH1, KRI1, DHDH, SASS6, ACOT7, FASTKD4, ZNF836, CLINT1, GLIS1, GRIA4, TBC1D23, RAB3D, TPD52L1, DHX30, GEMIN6, PLAC8, PDE11A,
TBCC, CHMP1B, NDUFC2-KCTD14, TALDO1, SSBP3, CHST11, NUTM1, NOM1, VAPA, LATS2, CES3, QTRT2, GNA11, TM9SF1, RRAGD, GEMIN2, CHST14, SLC4A7, LONP2, RFT1, RCOR1, PLEKHA6, TRMT11, IQUB, AP3B2,
ROBO1, NIP7, PAX1, TSPAN33, CEBPA, ZNF343, HLA-DRA, CHCHD10, FARS2, PGRMC2, NDUFA11, ZMAT1, ACVR1C, EEA1, SLC20A2, PSENEN, EIF1, HRK, EIF4A1, MYO18A, ARPC5, RPL19, DHX35, KRTCAP3, POLG2,
JOSD2, KATNA1, METTL6, ANXA9, TACR1, RAB31, POLR1A, TIMMDC1, SMG8, PPP5D1P, HIRA, ATP5MJ, ZNF623, KCNIP1, NIM1K, ZNF35, CMTM8, FLCN, COX6B1, COL5A1, KDM1B, CPAP, ADM2, HSPA12A, EEPD1,
C16orf86, CDC20B, SLX4IP, DRAM1, SMTN, BRCC3, OTUD1, UBR5, HS3ST1, CALN1, PPP1R12C, OR8S1, NUDT1, ATP5IF1, FRYL, ACBD6, TRPC3, RBP5, PLOD3, ARHGEF10L, TSPAN14, SFXN3, TMEM132B, ZNF431, ARHGAP8,
COL23A1, SLK, ASB3, RHEB, SLC4A4, ZNF570, SELENOO, AHI1, USP25, CNTRL, PDGFRA, LRRC8C, IBTK, ANKRD34A, MYEF2, IGSF8, STAP2, SLC25A4, NUCLEOLIN, GGPS1, CDT1, MYO5C, STEAP4, GET4, CRYBG2,
CTXND1, HERC5, BET1, PRDM1, ZBED4, TMEM267, DUSP2, PEX14, CDC34, C1orf105, TMEM186, LPXN, NXF1, FKBP2, NCALD, UNC119, SGO1, TLR3, DDX51, NPM1, TRIM21, PPCS, PCDHGB2, PDE3B, TXLNG,
LTAP1, ZNF622, MIEN1, NDUFAF8, BNIP3L, TSPAN12, DMAC2, NEU1, CFAP300, OSCP1, UBR4, PACS2, SF3B2, PRPF38A, MYL12B, AGRN, ARHGEF10, RNPEP, NUDCD1, EFEMP2, BMP3, B4GALT7, RIC3, F2, NDOR1,
CLCN7, VPS18, MNAT1, MAPK8IP2, VIPR1, RAPGEF4, GSPT1, DENND2B, SALL2, NRDE2, RALB, NABP1, ZNF425, PLEKHH2, CHST2, CALM3, CCDC184, NEK6, PIGG, IGSF11, KSR2, MGP, RPLP1, MDM2, MYO19,
ZNF28, CDK19, CBLN3, ARPP19, CDKN2D, ELK3, COL28A1, JCAD, WEE1, GPRIN3, ABTB1, EFR3B, FAM114A1, BTG2, ZDHHC11, PLCXD1, SLIRP-OT1, CHCHD7, METRNL, SGK1, ZFC3H1, MANF, KANSL1L, CDKL1, CABIN1,
CCND3, ATXN2, HUWE1, KCNN1, AQP4, SLC75A1, SSR1, SYNRG, QSOX1, BFSP1, SGTB, HSPB2, SLC6A6, ATXN7L1, NTNG2, CARD16, EIF4E3, PACRG, MORC2, RPL17, PDZD7, CBFA2T3, ZBTB10, FAM135A, OTULINL,
PLD1, DLEU1, ZNF34, SEMA3D, ATL1, SRCIN1, ASXL1, CRLF1, LTBP3, MTG1, ZSCAN23, ELP5, SEPTIN11, PPP4R4, PDE8A, BTNL9, TTC19, SLC67A1, SPEF2, BTRC, KCNN2, PAFAH1B3, FER, KIAA1958, MPP1,
CBX1, CCDC18, DYRK1B, MMGT1, EIF2S3, STX7, CHST13, UBR2, PSMB8, SAXO1, CACNB4, ING1, KIF2A, EGLN1, GTF3C5, INPP5J, TOMM40L, PLXNB1, COX7A2L, GID8, TMEM91, YARS1, TCAIM, NUDT2, ADGRF3,
DOCK4, GTF2A2, NRN1L, CCN1, SET, PLEC, BAD, CD151, GCDH, COX15, MCM3, BDKRB2, ITGA2, WDR31, DCP1B, C1orf159, TRAPPC3, DCLK2, SLC34A1, MEAF6, PRIM2, GHDC, ANXA1, KLHDC10, CHMP4C,
LYRM2, PFKFB4, COMMD10, OCIAD1, FHIP2B, PTGER3, TCF25, ITGB4, DDX46, PFDN5, SRGAP1, GNAL, DYNC2I1, SP140L, TRADD, TCF7L1, SRSF1, SPATA2, PPP6C, CENPN, FGFR2, POLR2E, BRCA1, HSD11B2, RPRD1A,
FDXACB1, PCSK4, TINF2, XKR6, SEC23IP, SAFB, CCDC171, CLIC5, LYST, NBDY, ZNF132, SLC39A1, FAXC, SPECC1, DNAJC24, ZNF639, GATC, GPC1, WIPF1, PEX6, MAPKAPK2, TRPC4AP, ABCD3, H2AC25, CSPP1,
INTS11, MTFR2, HSDL2, CENPS, EMX1, LARGE2, SRP14, DSN1, NAV3, THAP12, NPHP4, TMEM94, TRIT1, MAGED1, FHIT, MTHFD1L, B3GALT4, ABRAXAS1, CAMK2G, NAT9, FKBP15, SIDT1, TICAM2, MED23, TEX54,
RXFP1, ABHD6, KCTD11, TNFSF10, RNF126, NDUFB7, DDAH1, DIO1, MINAR1, COIL, GPC4, CAPNS1, FSAF1, UBE2M, PIGK, C1QL1, PLD5, EPS15L1, GHITM, PAQR5, SPINDOC, DPP7, AAMDC, MICOS10-NBL1, MED10,
POLR1H, CCDC28A-AS1, MDGA2, STX16, CCNT2, RAD51D, PTP4A2, NDUFB11, TRAPPC13, CNOT6L, SNAPC3, ORAI2, ZNF503, TNRC18, SUPT3H, STK40, PNPLA2, SNX15, PGBD4, HEPH, MPI, PRAF2, POLR2L, ERCC6, HYAL2,
RPL7, ANO8, SRGAP2B, NBPF19, RRP36, IL11RA, RBFOX1, USP16, TMEM42, ORC6, MERTK, PPM1E, ZNF613, ARHGEF37, COASY, SMIM7, RBM4B, FAU, B4GALT4, PRDM8, PRPH, IL17RC, DCPH1, ARSK, RNF144B,
MYO1C, BCL2L12, KLHL8, CWF19L1, PHC1, PJVK, METAP2, ZDHHC16, PDE10A, SAMHD1, H2AC20, LEF1, SULT6B1, H2AC7, BRD4, GRHL1, GLP2R, TMEM263, ITPR2, SLC37A3, ATG2A, MAP3K15, PSEN2, PRCC, FKBP11,
NAV2, DCLRE1C, NCAM2, NUTF2, CYB5A, KCNS3, ERO1B, DMAP1, ZFP36, PHETA1, PALMD, ACTG1, OSBPL5, NEK3, SLC23A2, CACNA1C, NT5DC3, MRPS31, AFMID, ATAD5, CRY1, TTC16, MAPK9, ZNF564, SV2C,
TAF1A, SUSD4, OAZ2, PKP1, ZNF180, CMTM4, MPG, FGFR3, COQ10A, EIF2S1, ZNF8, PDE7A, ZFHX2, TRPM6, TSC22D1, KIAA1143, FANK1, SLBP, GTPBP1, RAB21, RIMKLA, TMEM74B, PPP1R9B, PTK7, ZFPM2,
SLC25A24, PCF11, ISL2, COL1A1, EPS15, RTL5, DBNDD2, RPL26, TARS2, RNF121, MADCAM1, C17orf113, GALNT7, RPUSD1, GRM8, STK32A, FAM9B, YAF2, POPDC1, TMEM255B, RRAGB, PORCN, SLC41A1, EIF4A3, DCTN1,
MRGBP, POLD4, ATP10D, SLC19A1, GATD1, ACBD3, H1-0, B4GAT1, DYM, SETD5, FKBP10, CACNA2D3, MRPL16, PLEKHM3, GGCX, TSNAX, FUT3, ZSWIM7, E2F3, RBM20, CREBRF, FAM174B, IQCB1, BMAL1, ATRAID,
RAB11FIP2, CD72, SLCO1B3, INPP5B, USP32, FRK, ETFRF1, APOOL, PHF24, SLC43A3, GOPC, ARHGAP44, OVCA2, MAFF, MATCAP1, RNF167, TSPAN19, PCDHGB3, SYNJ2BP, EFNB2, PNPLA3, CTXN3, FAM110B, ARL15, GAB3,
SLC29A4, MAP3K5, EML6, ATP11C, ABHD3, PEX11B, NKTR, VRTN, EXOSC5, FBXL20, PRRC2B, NIPBL, CABP7, E2F5, FAM184A, UCHL5, FNBP1L, ATP6AP1, GLYCTK, PLSCR3, SMARCA5, WASF2, PROM1, CRTC3, SLC26A7,
C2CD5, STXBP2, TRIM8, FOXO6, SFPQ, DSP, NR3C1, CRTAM, CALR, MANEAL, BIRC2, RUSC2, TSEN2, AUTS2, MFF, SRSF2, CCDC87, SOX14, SYP, ZNF276, TSPO, FAM120AOS, SLC9A2, SRSF9, GCC1,
DNAJC18, C1orf198, NUFIP2, MSN, NXT2, DNAJA2, MRPL32, WDR36, TUBA1A, UGT2A3, NXT1, FGF20, TRIM26, AGPAT5, AGAP1, ZNF582, GSDME, AAAS, VPS13B, AIDA, FNTA, DENND2A, GLRX2, PFAS, GATD3,
ZBTB9, HSPE1, KREMEN1, ASCC3, MRPS16, RNPS1, ZNF559, CIITA, CCNG1, POLE, NPRL3, CAPS2, ENTPD1, TSPAN10, NEURL1B, NRIP1, SRRM1, SH3BGRL3, PMEL, KCTD21, ZNF724, RAI2, RPS17, ZNF358, CHCHD3,
CTNND1, RPL9, ABCF3, ICMT, CDH22, MPV17, ORAI3, EI24, WASHC3, TUBB4B, CAPN10, SMPD4, RAB27B, CBX5, MIR9-1HG, LSM6, DPF2, RAMAC, SMG1, APIP, TEX38, MED28, KAZN, VPS36, PSMC3,
PKP4, DPP9, SLC6A3, CDHR3, LRWD1, CNOT9, ADRA2C, PSMB4, ABHD10, FOSB, TMEM171, SYT3, CYP1A1, OGA, HPSE, KNL1, USP19, AATF, ABCA4, BRAT1, ACVR1, SPATA18, ENHO, SUMF2, SCRN3,
HMGB2, BRPF3, LETMD1, PPP3CC, JAG1, ALG11, ZNF717, P3H1, LOC730098, DBR1, METTL15, PDXK, PRRC2A, CACNG8, ZNF117, GLMP, SCAMP3, IGSF9, HSPE1-MOB4, AFTPH, VWA7, SEC24C, IFT54, DRC4, THOC3,
PEX1, LRGUK, MCM10, WNK3, USP22, RACK1, GTF3C1, PIAS2, TRAM1, BCL7A, TAB2, CCNQ, NDUFV3, THEM4, TTC39A, EIF4G2, ABCC11, LAMTOR2, SLC2A6, STAG3, FAM117A, SPRED2, RELT, GID4, ATP5PB,
PEBP1, MED21, FAM50B, PEX7, ARID4B, ACTR3C, PPP4R1, ROPN1, PITHD1, KCNQ5, ARL5A, ZFP36L1, NOP56, GSG1L, FADS1, ZBTB8A, NDUFAF4, XKR9, NFATC4, CA14, PRPF4, ZNF776, TPPP, CCDC7, CTSL,
EMX2, GGN, MTARC2, DUSP23, CREB3L1, ERRFI1, POLR2B, CDC42SE2, POP7, CREM, CTH, BCAT2, SUMF1, SNX21, PRSS56, MYO3A, ZNF449, FAM216A, NDUFB3, AGPAT1, ZNF280D, CLDN4, FN1, DTNB, MAP7D1,
PRPF19, TM7SF3, MSH5, SGF29, OPRK1, GBP5, GRIP1, TERF2IP, C6orf132, AEN, GRN, VAC14, DDX3X, UTP3, PLOD1, DHTKD1, TBX6, LAMTOR3, GPC5, EDN2, CYB5D1, LYSET, DNAJC25, TPRG1L, TDG,
CARD14, RPF2, KAT2A, NDFIP2, ASPNAT, KLHDC9, CGB7, UTP20, ARCN1, USP38, TBX2, CIMAP1B, YTHDF2, NF2, CD274, TAS2R14, ATP8B2, MCTS1, ELFN2, DDIT4, ZNF606, BORCS8, AKIP1, SH2D6, NIBAN1,
UBTD2, RBM42, FAM107B, IL32, ATRNL1, PLLP, FXYD3, SEC16B, RAD52, TMEM74, GOSR2, CC2D1B, SPATA1, TUSC1, MARVELD3, RXFP3, INO80, XTBD1, NEDD1, KCNIP4, HYKK, PISD, FAR1, CAPN7, SHANK2
